HT
Homo sapiens, Harmonizome dataset COSMIC Cell Line Gene Mutation Profiles

disease: diffuse mixed lymphoma; B lymphoblast (Cell Line Ontology, CLO_0004265)

Set type: cell line
Association: gene-cell line associations by mutation of gene in cell line
Measurement: gene mutation by data aggregation

Genes (2062):
ADAMTS17 ADAMTS19 TTC13 TAOK1 RFX3 TJAP1 HINT3 ZNF462 ZNF311 COPB2 CACNA1G DSP ZC3H13 SLC6A5 SNRNP200 OBSL1 F11 ZNF699 SIM1 ZNF566 DNAH9 GPR162 PSMC4 IL21R SF1
PIBF1 ATM PRNP OR6C74 PDE6A NR2F6 STARD8 HERC2 ADAP1 RING1 RNF8 PCDHA12 OR52E8 PLG SIRAL2 ZFP36 GFM1 SYNPO2L COBL TBC1D22A IRF2BP1 DMXL2 PRPSAP1 HDAC5 RFXAP
TSTD2 SENP3 PLA2G2D LEF1 RABGAP1 TRIM32 CYLC1 PRKG1 ARHGAP29 SHOX2 DMTF1 TGIF1 ACO2 COL20A1 CWC22 SLC7A6 IGF2 SF3B1 IPO8 DHRS11 PI4KB CACNA1E OGFOD1 PTGES3 ANK2
PEG3 DPP8 SERPINB3 PCDHB14 DERA POC1B MYO7B ATP10A DDX28 PHF20L1 ACTN1 F7 KAT6A FAM201A MYO9B NOX5 ZNF79 ARMCX1 SDS POLR1E ANKRD36C NPAS2 ASIC5 DRGX CSMD2
HCN2 TRIP11 HIVEP3 ABCA12 UNC80 BBS2 GNPAT STK4 CEP85L NCAM1 ERICH1 AMBRA1 TAF4 WDR17 TRRAP C1QL4 WNK4 STARD7 PLEC ZNF724 CHRM4 ARID4B RASGEF1A ETV6 EBPL
BICC1 SLC39A5 ZNF234 DNASE2B CAPN9 FCGR3B VWCE KL MMP14 GPR153 CENPK NAF1 RALGAPA1 PRKDC RND2 ARRDC4 USPL1 DCHS1 HIC2 PEAK1 TRMT10A RHCE MYO16 CCNYL2 NUMB
GRIP2 RIN2 SLC30A8 CCT6A IGF2BP3 ITGB3 FBXW5 ZNF136 RB1 CLDN18 TP53 NMNAT2 EIF5 BUD13 GRIN2D PTPRJ PCYT1B XPNPEP1 PCDH18 SLC25A24 PIK3CG BSN MLLT1 AFDN EXOC5
POLR2A CILP2 PLXND1 GPR35 ANGEL1 FANCD2 ARID1B ZNF570 FBP1 CUX1 DNAH11 HIF1A CLCN6 LRRC8A CLTCL1 MACROH2A2 KDM2B CD151 TMEM203 NLRX1 UGT2B10 PPP1R7 CPD CDH15 ITPA
BTN3A2 GBE1 KIAA1755 HIPK4 ITPR3 PRODH2 CLU COASY TMLHE ANKS1A WDFY4 OTUD4 LZTS1 KCNH3 ZCCHC14 EIF4A1 RNFT1 SLC17A2 ARHGEF25 HTR2C SYBU NUP62 MYPN SPATA31D4 GNA13
SLC5A11 MNDA TRIM58 GPATCH3 BEND5 P4HA1 PKHD1 CARD14 UROC1 SEMA4D DZIP1 MROH2B PRRC2A COL1A1 TLN1 UPF2 CDH23 ZNF280C SV2C SLC35F3 LDLR FKBP15 BIRC3 ADRA1A TNS2
EML6 IFT140 MTMR4 RIBC1 ESYT1 MFSD11 OR56B4 MBD6 URB2 BRD4 LRRC55 KRTAP5-4 AP3M1 LTBP2 FMR1 ATXN7L1 NOL9 ZNFX1 EPB42 PCIF1 ANKDD1A GLIS3 CHERP EPHB1 DCLK2
RTEL1 BRPF1 TMPPE PPP1R18 UVRAG ZNF568 NRXN2 DNMBP KLHL5 MNS1 SPA17 PRKN NGEF FAT3 SCARB1 MYO1B GGA1 EP400 USP53 ZNF365 ENTPD7 ARHGAP39 NFKBIZ NAMPTP1 UFSP2
OR2F1 SYNPO SIGLEC7 TRPM6 ARMCX3 MTMR2 PELI1 SEMA4B TNFRSF13B CDH17 CRTC1 CCR2 RIPK1 SORBS1 GDF5 PCBP4 DST NRXN3 HNRNPC TADA3 TP53BP2 TMPRSS13 NOX4 LRFN3 DNAJC2
B4GALNT2 CCDC88B FBXO40 SLC12A9 FTHL17 MS4A12 ANKRD11 SFMBT2 MUC3A ADGRG1 PDGFA SGCD TMC7 ORC5 MLLT11 SPHK1 ATP11C ICMT MAGI1 KIAA1586 LRRC37A2 MYO1F FLNA DCAF8 CCDC180
EIF4B TECRL CRTC2 MPHOSPH8 IHO1 SNED1 FAM151A GOLGA6L2 GRM4 PGAM1 SPAG5 NEK8 CASZ1 PHRF1 DLGAP2 EVPL THAP4 MYO18B RPA1 ARL4A ARFGEF3 IGSF8 ITGB7 RAVER1 YBX3
FLT4 IL1R2 EN1 RAB30 SPG11 PLCXD2 ALG5 GUCY1A1 TEX101 IFI27L2 ERCC5 UBE2B CASP8 MED22 MTG2 ZNF273 GPR139 NPLOC4 RPS6KA1 SPTB EPS8L1 NUP210L TYSND1 CCDC116 PDIA3
UBXN7 MUC3B PTRH1 FMN1 SPTBN4 LOXL1 TVP23A SEZ6L2 ABCA9 PIGG LARS2 UNC13B COL5A1 CACNA1I SEPTIN4 HOXD3 COL16A1 CERS5 FBXW10 FKRP PRSS8 PGAP1 SLC34A1 PIAS4 PDCD11
BRMS1 POLR2C KIF24 SYNJ2 DNAH3 CRELD2 KMT2A UNC5C USP8 FLG CACNA1S LAMB1 CLASRP UBXN2B GARRE1 SKIC2 MTCL2 MYCN DNTT HCLS1 H4C5 SPINT1 CDH7 SLC25A25 SHCBP1
RHOT1 SLA SDCCAG8 SYT3 VTN PKD1L2 LRBA KCTD11 ZMYND8 IGDCC4 HBA2 LTBP4 DHX37 ZFHX4 ITPR2 RASGRP3 OGDH MTCL1 GTF3C1 HPR FOSL1 FBXL17 UNC79 PHF14 KLK7
FOXC1 MDN1 CNTRL FBN2 BCKDHA SLC67A2 AAGAB HAPLN3 ZNF684 MYH10 PPP3CB PSMG1 LGR6 ZNF792 ZBTB46 ITIH4 OR6S1 COL4A1 PSMB9 AGGF1 NCKAP5 KRTAP5-1 UBAC2 DENND2B MAST4
FAM86B2 GREB1L MUC17 MUC4 CAMKK2 SERPINB4 SETD3 PHGDH ORAI2 MED12L GALNTL5 SCLT1 RRM2B EIF2B5 PYROXD1 TIAL1 PCSK5 HERC1 NFATC1 FAM3B SHPRH OTOG ARHGEF1 MCF2L SPTBN1
F10 MKI67 KIF1B CYP4F12 ABI1 PLEKHD1 TNFRSF19 DDI2 COG1 RAI1 PCDH15 TMEM59 RNF141 DLGAP1 SMG5 RSBN1 ADGRV1 PSMD1 EXPH5 TMEM116 TRANK1 PALM2AKAP2 MICAL3 NMT1 TMTC4
RAPGEF5 ALG3 LAMA3 PSG6 LEMD3 HYOU1 PKHD1L1 MTMR8 NR3C1 GBP5 TRIM16 CEP290 KCNC1 ECE2 MYO1G KNG1 TTC12 ZNF527 ENPEP TAF1C DHX38 B3GLCT CLCNKB ARVCF WIPF2
EPHA5 ALDH5A1 ZC3H14 ZIM2 SH3RF2 ZWILCH B3GNT8 TRPM1 MYH14 OR4Q3 WNT7A RSF1 MYO10 MTSS2 KDM5A HEPHL1 PLA2G4C NCOA6 B3GALT4 PCLO LTA4H OCLN DXO SH2D4B VWF
SKP1 MORF4L1 ASIC4 CETN1 PRICKLE1 ANK3 LRIT3 STX11 DPEP2 DUOX1 LPAR6 PRPF8 PTPN1 BRD2 PAPLN BFSP2 ABCC8 LTBP3 PACS2 ZNF66 COL6A2 PLXDC2 SYNE2 WDR41 PSMA1
POM121 PCDHB2 UNC5D CSNK2A1 ADGRE1 USP54 FCGR3A TNFRSF1B ZBTB21 SYTL5 ABCA2 CEACAM19 OR4C6 VSIG10 PKN1 KPRP ITPRID1 RANBP17 HFM1 ANKRD30A COPB1 PIH1D2 CD163 SLC23A2 NLRC5
KRTAP12-1 PCNT CCNJL DOCK1 ZNF502 NAV3 SGTA DENND4A PDE11A DCAF13 FANCC TINAGL1 ISLR2 SLC27A4 BOLL POFUT3 SLC25A5 WDR72 CUEDC2 VWA3A FSD1 CR1 PON2 EIF3J RIOK1
DSC3 MEPCE SPAG6 DACT2 NPC1 EDEM3 ATP8B3 RTN4 BOD1L1 NOD1 GAB3 LCA5 HIVEP1 SNAPC3 MAP3K5 TEX30 MYCBP2 AMOTL1 ACOT4 CD2AP CREB3L1 CCDC88C MCL1 CHD9 RARS1
SLC19A1 HKDC1 ADAM32 OR5AN1 SPI1 FAM135B ZNF571 EDC4 ZNF732 ZNF28 OR6N1 FOLH1B IRF2BPL CES5A PSD3 MMP9 IFNA4 PUM2 ADCYAP1R1 NDUFV2 PCMTD1 GSN NBEAL2 ARID4A TNFSF10
MYO9A FZD1 PDZD2 USP13 SELE TBX4 WDTC1 LAMP1 ITGAE SAMD4A PRRC2B SHMT1 VILL PLS1 ADAMTS6 SLC35B1 GP1BA ZSWIM1 CCNF CYP3A7 DDX21 BCL2L11 SCAP ATP11B RFC5
HSPA4L ABCB1 ATP13A2 SLC44A4 NYAP2 HCFC1 DUSP3 HOXA11 LPXN MOGAT3 PCDHGA5 TMEM168 PDGFRA USP38 NEK1 ZC3H7A BRD10 GRIN3B BBOX1 LRRC37A MACF1 RUBCN MAGEB16 LAMA5 DRC5
ALPK2 FRAS1 HRH3 NWD1 BLMH STAP1 FBXW2 USP19 COX5B CRYBA4 JKAMP GOLGA5 POU2F1 LGALS3BP SERPINF1 SHCBP1L SF3B2 ABCA13 EXOC6B RAD21L1 KCNN2 FAM9B PNN PTPRN2 SERPINB6
BIRC6 COPG1 KDM5B ATP2A1 IFI16 ORM1 PHLDB2 ZNF341 NHLRC2 ANAPC1 NBPF14 BZW1 NFYB CLVS2 PRAMEF6 TLR9 MCF2L2 OGA AGBL1 PCNA RETSAT NHSL1 KIAA1671 CSNK1D PANK2
DCAF12L2 VIPAS39 ARNT SULF2 NLRP2 SYNPO2 KRT37 ATP9A PIK3C2A PPL ZNF189 PPP3CC ZFHX3 UTRN INO80D ELP4 KCNS1 HSPBAP1 LONRF2 GEMIN5 BAZ1A SLC22A17 DHRS9 ATP13A5 TMEM94
DCDC2 DCDC1 PLOD3 A2M HELQ WNK1 IMMP1L PALB2 ATRNL1 FZD7 SPAG11A BTN3A1 SIRPA APP ZNF445 ZC3H12C SLC60A2 NOS1AP SEC24A ZNF879 UBR2 OPN3 EVX2 NRP1 VPS13D
CATSPER1 ZNF665 SYNCRIP CYP11A1 SYNGAP1 ADAMTS3 ZNF236 POU1F1 XRRA1 SETBP1 SBF1 FAT4 DDX3X RNF17 BACE1 CFAP57 CELF5 SEMA6D TRPS1 FBXO15 RNF44 ARHGAP31 E2F8 DACH1 SLC34A2
LHFPL3 PAAF1 FIP1L1 ZCCHC7 PLEKHG5 LAMB4 TDO2 ZNF208 SLC4A10 NAA25 CD3E HPX EED TGFB1 ADAM21 ARHGAP21 MAPK3 SLC13A1 PPTC7 SEMA5A TEKT5 ZNF573 MYOM3 CHAT AMBP
PARD3 SLITRK6 LRRN3 GUCY1B1 CAMSAP2 INTS5 TMEM150A MSRA PRMT3 ROR2 SBF2 PKD1L1 ZNF235 TIGD6 CDC42BPB OR13C4 MPPE1 ARHGAP45 FRY UPF1 NSD1 DIS3L SHROOM2 CGRRF1 OR5K3
ACE PTAFR ZNF729 MMP15 DDX39B SPAG17 KLB NCKAP1 AP1AR VCAN HMG20A ITGA9 CAPS NFATC2 HMG20B ERCC1 CCDC66 TTF1 SPG7 PCDH17 FAM131A RRBP1 WDR43 ADD2 ANKRD30B
SHC2 EHD4 TMEM14A EIF2B1 KDM3B EIF1AX ELMO3 FRMPD1 DPY19L2 PTPRZ1 DRC3 ANAPC2 HELZ LRRC3C TMPRSS5 PI4KA ZNF737 ABTB1 ADAMTS14 SLC24A2 SIRT4 CUL5 ZBTB34 MSH6 EPS8L3
AKAP12 E2F2 DNAH5 PPM1A ZNF667 GPR20 RIMS1 CUBN STOX1 OR2A14 CTRL MEI1 MAF KCNK7 AVPI1 ADGRB3 COG6 CDH5 COL26A1 KANSL1 SRGAP2 GRM6 TRAK1 WDHD1 KRT74
PPFIA1 DNAH10 ADAMTS1 WIPI2 TNXB OR2M7 RAD51C DGKE ZNF721 ERRFI1 ORC6 CARD8 G2E3 SLC35H1 CD93 HGSNAT NPHS1 TMEM63B GOT2 DSC2 FOXF2 TADA2A ATAD2 NOL11 MRI1
OSBP2 CDCA7L HHATL SEMA3D FOXD4 TRAPPC8 VNN1 POLR2F FRG2C TRO NFX1 SMURF1 PM20D1 HOXD11 SOX30 KRTAP10-5 STARD9 PLXNA4 MPEG1 JMJD1C KIAA0408 KIF18B RRM1 ZP4 PEAR1
CILK1 AOC3 WNT6 PARVA AKAP9 ATF2 PRG3 ANKRD18B VPS37B SIGLEC1 FGFR1 SPC24 DCP2 OR51E2 TSHZ2 ARHGAP5 ZDHHC17 GPR108 BDP1 SORCS1 UBQLN3 DHX34 GAB1 DDX51 EPC1
CYLC2 AP5Z1 WWP1 LILRB5 ATP2B2 CATSPERT MAPK1IP1L PIGU SIK3 RAPGEF4 ARSA UGT2B15 HLA-C PPP2R3C KLHL2 BAAT ALMS1 PCDHA3 FBXW4 SECISBP2 RWDD2B ZHX2 LRRC49 APOM LAMA1
CALHM1 PPP1R14D KIF7 TGFB3 GPR158 LRRC4C XCR1 FCHSD1 MLLT10 CD1E DRC12 CADPS2 TBL2 CRTAP TUBB4B SEC16A CFAP251 OR4N2 KHSRP ASXL1 TSN EPHB3 RBM12B TAF12 EIF4H
OPA1 ITGA8 BCAP29 KCNA1 KRT19 DMRTA1 SLC2A6 WBP1 ZZEF1 MAPK8IP3 SLCO4C1 ZNF544 IL33R NT5C2 MUC2 CGA ZNF776 MIGA1 LAMB2 RUSC2 SEMA6C RAB11FIP1 SOX10 ARHGEF12 ADORA3
TAS2R13 TDRD6 ADGB XYLT2 REEP2 GBF1 HLA-DQA2 MUS81 ZNF90 ZNF141 AARS1 RCOR2 TTC9C PHF11 ABCF1 STAG3 REV3L PDE3B MAZ STARD13 PPP1CA ADGRA2 ZNF511 SELENOI RFT1
FAM111B MAGEC1 UBE3B ADRA1D NFKBIA ABCB11 ISG20 MIXL1 NARF HSPG2 TRAIP AGL GLB1L BIVM TNFRSF10D METTL9 SPATA6 RPL4 CEP97 C8A SACS COL7A1 COL6A5 PDE4DIP COX6A1P2
ZNF160 REV1 PPIL1 CELSR2 FAM50B ZFP62 TRHDE ZBTB18 GYS2 CFLAR TIRAP MEGF8 HAP1 BLTP3A CD164L2 FEM1C RRP1B SLC13A5 GPR137C DIO2 EIF2AK1 PDE6C RAB11FIP5 PDCD1 OR8B3
CASKIN2 FAT1 CHST11 WDR77 SPAG11B FPGS KANSL3 ATAD5 SLCO4A1 SLC22A10 NTRK2 INTS4 L1TD1 FGR VAT1L AQP2 ERC1 CCDC57 MAPK4 MACROH2A1 KIF9 AHNAK MUC5AC KIAA0319 NINJ1
DCTN2 OR13D1 EPPK1 SMARCAL1 HTR3B ZNF786 GCOM1 PHKA1 GNL1 RUNX1T1 NDN ABCC10 KCNH7 ATR INSL4 LEMD1 ZNF521 NLRP11 SLC25A34 RPL35 OPN4 FOXG1 SHTN1 MFSD2B ZNF514
EHMT2 AIG1 PRAMEF11 ANKEF1 SNRNP70 HNRNPA2B1 POLE LRP4 DSCAML1 ZNF134 RMND1 KRT3 LRIF1 AGPAT5 OR8H3 ENPP3 CABIN1 ACTR1B PSTK SEPHS1 MSH2 MAP2K3 MIB1 MRPS16 MUC12
ZNF835 KPNA1 RNASET2 CPS1 H4C12 CSTF2 NR2C2AP SHMT2 FAHD2B CSMD1 USP33 NLRP1 PRIMPOL TNRC6A RTP2 TTC17 MYH9 ADGRL2 TM9SF1 NDUFB3 ERVW-1 GDF5-AS1 CAPN3 ADHFE1 TTC29
SAGE1 SYT12 TRIM66 NRXN1 PCK2 PHF24 RELL2 SMC6 DZANK1 RBM5 HLA-DPB1 RASSF6 DGKZ ADAR USP48 MYOF LRRN4 PLEKHM2 PWP1 AIMP2 PLCH2 ZFP64 WASF2 EZH2 TLE1
FMNL1 CHST6 OR7A2P CAPN5 NISCH FANCA MBD1 ADCY3 MNX1 RASL12 SLC16A6 RFC3 FLRT2 ABCA3 H3C6 ASPG NOTCH3 SLC40A1 FLNC EP300 MUC5B CD34 ZNF358 P2RX4 SALL2
SLCO6A1 IL12RB1 PARP12 MAN2C1 INPP4A TRIM46 RIMBP3 PCDHB7 ZDHHC19 SH2B1 ZNF257 LINGO2 POP4 TET1 EEF2 FBXW11 CACNA2D1 SMC2 TJP3 TNC ADGRG6 DDX6 RHOBTB2 SLC36A2 DYNC1H1
PLVAP SI ST6GALNAC6 TASP1 SHANK2 UGT2B28 CDH26 STXBP5 ZNF788P ITGA2 PRUNE2 ACBD5 TRPM4 CPAMD8 HOMER3 KLK12 SLC9A2 ZNF280B ZNF451 INTS7 NDC80 ACIN1 RACGAP1 TLE4 ARHGAP26
TMEM87A DDX17 SLC4A5 TRIM6-TRIM34 MARS1 CACNA1H TFAP2B KDM2A RYR3 ADAMTSL3 MMP21 PDP1 TBC1D10A CD160 INSYN2B HINFP SCN7A EPHB2 TNFAIP2 PDE1C MINDY2 PKD1 ZNF280A OR7G3 KIAA0319L
PTGS1 ZNF782 RHOQ TBXAS1 ACADM POLR1F SPDEF CNN1 P4HB CTSC BANP SHH TRIOBP LYPLAL1 THADA H2BC21 SLC26A4 HSP90AA1 KIF18A MGA TMC6 CENPV PCNX3 MCUB TIE1
DGKH PPIL2 TRPM7 BPTF BCHE OR51S1 KIFBP GABRB2 SLC18A3 EGFL6 ACOT12 ALPG KAT2A RHBDL2 TENM2 ULK2 ATP1A4 PRR12 CEP295 SNU13 MAP3K1 POLH NODAL RNF113B ABTB2
RBM27 CRLF1 ALKBH5 PSME4 ZBTB3 ZSWIM8 IAPP NEDD4L ACOX1 TAP1 RASGRF1 OS9 CSPG4 NPTX2 GRIN3A HLA-DPA1 BMPR2 RFX5 HDAC1 KCNH2 ARHGAP28 HMCN1 PLA2G7 PHLDB1 SPATA31D1
CYP1A2 BACE2 ACSM5 SNTB1 WWC1 IWS1 ARHGEF26 ANO6 TSPO CEP85 KCND3 SNUPN GALK2 CYP24A1 NMB STAT3 SNX19 HNF1A DYNC1I1 ANGPTL2 MGAT4B ZNF432 PFKL ARIH2 GUSB
CSTF1 SDAD1 SPIDR APBB1IP LCE2C MORC3 PTP4A3 CELSR1 STK36 MRPL18 ERBB4 ANKRD62 ZNF518B DISP3 DENND4B SDK2 MS4A4A LOXL3 POU2F3 RAD51 ASH1L MAS1L TBCE SPEF1 XK
USP41P TBKBP1 LRRC20 KIN SHANK3 FGGY EXOC3 FOXN3 BMPER RAB3GAP2 PIEZO1 MYLK STARD5 MEAK7 DZIP3 POLR2B PPP6R3 TTN SYT6 PCDHB13 SLC6A3 HRH1 FCGBP ZNF292 MSL3
CTNNA3 FAM184A DNAH6 MMRN1 TMPRSS4 SUZ12 INSRR CFAP53 SLC10A6 GTF2IRD1 ARHGAP24 CNTNAP2 KIAA1549 IQGAP1 OXGR1 ZNF48 HSPD1 PAK6 ADGRG4 FHIP2A WDR91 GRIK2 CBLN2 SCAF8 TRPM3
USP1 ATXN7L3 LAMA2 NOD2 OR5K2 IAH1 ZCWPW2 CBX2 FAM193B CHD8 ZNF473 PLXNC1 ESRP2 SGCZ ENTPD4 THSD4 MYO18A RCAN2 PPIE RFTN2 SRRM4 NLRP12 C2CD3 RABGAP1L CHPF2
LPA KDM6A TSC1 ZNF850 FBXO5 MAGEB2 ROBO2 PCDH10 RAD9A KCNQ4 TTC3 ABCC1 OXNAD1 WWOX COG5 CRELD1 SOS2 COL4A3 CDHR5 CNTNAP5 MPDZ IKZF3 ILDR2 MYO5C STK31
PREP PPM1K PPP4R1L NR1I3 PTER GIGYF1 GAN OR10H1 ESCO1 PGBD4 CRYBG3 CRP MRPL44 BTBD16 TTK ASGR2 ZDHHC8 AHSA2P FBXL13 MTPAP PTPRU AHCY PCDH9 EFCAB5 HAND2
ELF4 TET2 KRTAP1-5 KIF20B AMFR GNAS ENPP7 CBLC PCDHA13 FRYL TFCP2 GOSR1 QARS MCM8 NSD2 EIF5B NUDT12 SLITRK3 SATB1 UGT2B7 EXOSC5 ACOT7 SUN5 LRRC2 ATG2B
SPTAN1 USP11 POLR1B RGS14 ABHD4 SEMA7A SALL4 NCSTN SMC5 PPP2R5C CDC5L MARCHF9 PPP2R1B RNF6 REN MST1 MSRB3 TSPAN31 YY1AP1 THG1L TRIM34 ADGRB1 PCDHB16 FMO2 PARP15
PDE4B BRF1 KERA NDUFAF1 KRT79 HLA-A AGO4 VPS13A ATP1A3 PNMA5 SMCR8 USP16 LCLAT1 AP1G1 LOX KAT6B HECW2 POFUT2 BEST1 KRIT1 SPATA13 FLNB COL9A2 CHKB SLC35B2
ABHD2 ZSWIM6 ROBO1 AP4S1 ATXN2 ZNF223 PRDM14 DDX4 ADNP ZBTB4 GRAMD1A OR1F1 TRIM49 GSS ADGRL1 PAPPA2 ZNF496 OGFOD2 ANG KIF11 SYT4 EYS HAVCR2 CBS MDP1
PCDHA7 FBXL20 ITGAV CDK17 PPM1H CDK10 ZNF839 UBR3 ESR2 KCTD15 PLA2G3 PROX2 CCT7 CLINT1 INTS8 TMIGD2 SLC9C1 GRM5 CORO2A EFR3B TRIM64B CDH19 TDRD12 BHLHE40 IFIH1
GPRIN3 RSPH10B PHF21A KAT5 DAPK1 GCK IRX5 NUP107 EBF3 SLC12A2 SELENON RHOV ATP11A FAN1 ADSS1 NARS2 LYL1 CUL2 FDPS ZNHIT3 CEP78 PLK3 DHTKD1 PLIN4 NACA
TMEM131 RANBP1 PCDHB18P ACAN FOXJ2 BCORL1 SFTPA1 GGH KRTAP26-1 ENPP5 TSPAN16 VPS13B CEP350 TREM2 MIA3 ABL1 LTBP1 NFYC HGS GPR151 COL18A1 TM4SF4 SIPA1L1 ST6GALNAC3 PA2G4
SMARCA4 PARP2 ANOS1 SLC26A9 FXYD1 SLC7A8 CKAP2 SRGAP3 NOC3L FHIP2B RMI1 PHF12 SAMD3 YES1 DDR2 SAMHD1 ATCAY PKN3 ANAPC5 MTOR OVOL1 CDC42BPA ELK3 MAP3K6 WDR7
NOTUM LSS TRPM2 JPH2 PADI1 DENND2C RNF145 MARF1 SPEN CHST14 MUC16 USP4 UGT1A6 ACRBP GPR61 NANOGNB SPTBN2 ADCY6 EIPR1 MYBPC3 DOCK8 UBC SURF4 CTTN FANK1
EMC6 PBX1 GATAD2B KMT2D BTBD9 SH3BP4 BRSK1 PYGM CHI3L2 KRT2 BPIFB2 OR8B8 ZSCAN29 COL12A1 ZNF107 ANO3 HOXD9 MINDY1 PAFAH1B1 FAM168A DOCK10 CMKLR1 ZSCAN2 IFT88 SYNRG
BLTP1 TRMT11 ITIH6 XRCC1 SREBF1 CDK20 AP5M1 ZNF812P CEP126 INKA2 APOC3 CSMD3 ANKRD17 PLCXD3 FRMD5 ARHGAP42 ADAM7 SERPINA1 CCT8 SVIL GNPTAB ABI3BP EXT1 ASPM PTPRK
PCF11 RBM23 CTTNBP2 TIMM8B DMD IARS1 PLA2G2C MANEA WNT8B SCN4A PDLIM4 PPP1R13B CCDC146 LRRC32 BMP3 ZNF260 UBE4B OR2K2 EIF2AK3 CNNM1 SVEP1 LRRN2 ATF6B ZNF609 LMF1
ARHGEF17 GNL3 ANKIB1 GMNC TNRC6C FASTKD3 TPH1 UBAP2L COBLL1 ACCSL LRRC7 CRB1 RGS11 VPS26A TMBIM6 ARFGEF2 ALOX15B PLEKHA7 KNL1 DOCK4 LRRD1 DCBLD1 KCNT2 SLC9A8 OBSCN
CNOT3 AZI2 VGLL2 BRCA2 CHUK LRP1B HEXD AKR1C8 MATK SOX13 P2RY6 COL25A1
